Organism: Sus scrofa
Source: Gene Ontology annotations
Aspect: biological process
Evidence codes: ISS sequence or structural similarity

Genes annotated directly (1):
- PPARG (peroxisome proliferator activated receptor gamma): involved in, ISS

GO term: beige fat cell differentiation
The process in which a white fat cell acquires specialized features of a beige adipocyte. Beige adipocytes reside within white adipose tissue and can be induced to produce heat in response to cold exposure or certain stimuli, resembling brown adipocytes.
Identifier: GO:0160274
Synonyms: brite fat cell differentiation; brown-in white fat cell differentiation
Parent terms: is a fat cell differentiation
